PMC4212952 F4
Homo sapiens, Enrichr library PFOCR Pathways 2023

Study: PMC4212952
Set type: genes read from a pathway figure of a published paper
Resource: https://pfocr.wikipathways.org/

Genes (9):
HLA-DMB, LGALS12, H2-DMB2, HLA-DPB1, S100A11-PS, S100A11, STAT4, H2-DMB1, PITX2
